Set: Multifocal ventricular premature beats
Species: Homo sapiens
Database: Enrichr library Rare Diseases AutoRIF ARCHS4 Predictions
Set type: genes associated with a disease
Resource: https://amp.pharm.mssm.edu/geneshot/

Genes (200):
PON1, CYP2D6, C8B, F9, CD40, ORM1, CYP2C9, UGT2B7, UGT1A4, LRG1, C4B, NIPAL4, C5, MBL2, SPHK1, UROC1, ZC3H12A, XXBAC-BPG116M5.17, ICAM1, HGD, ARHGEF10L, TF, C8G, ANG, C2,
KNG1, G6PC1, SLC2A2, APOA5, H6PD, AMBP, ORM2, MASP2, HGFAC, POPDC2, ARG1, AMPD3, SERPINA4, MYBPC3, TMPRSS6, SERPINA11, SERPINF2, AADAC, KANK2, LIMS2, CFHR2, ANKRD1, SERPINA1, IL10, OTC,
TNS1, APOH, C4A, PFKFB3, APOC4-APOC2, TM4SF5, EHD1, SPSB1, PPP1R12B, LAMA2, CYP2J2, NPY6RP, ASGR2, AFM, F13B, TNIP1, HPR, PDE4DIP, BAAT, MMP19, SAMD4A, HAO2, SERPINC1, MAPKAPK2, FETUB,
ABCG8, UGT2B4, HP, SLC25A47, ADH1A, FGL1, HPN, MYOZ2, CFHR1, ACSM2A, F7, RYR2, SOCS3, XIRP1, ARHGEF11, GYS2, C4BPA, DPYS, RP5-966M1.6, ALB, FCAMR, ITIH1, C6, GJB1, KANK1,
TMEM176A, NFKB2, ACSM5, SLC10A1, TAT, CFHR3, HAO1, SRC, ABTB2, AGXT2, MAT1A, ARHGAP31, RP4-608O15.3, PLGLB2, APOC1, CYP2E1, ACSM2B, PLAUR, CYP4A11, SERPING1, HSD17B6, BCL3, FGB, ADH1C, TRIP10,
CFB, F11, TICAM1, C1S, ANGPTL3, CYP2C8, C8A, CFHR5, ITIH4, AGXT, SLC22A7, CPB2, RNF19B, SLC22A1, TDO2, CASQ2, ALDH4A1, AKR1C4, SLAMF7, ABCB4, ITIH3, SLC38A3, SLCO1B1, ADH4, MYZAP,
HSPB7, HPD, APOC2, ADH6, FTCD, AOX1, SEC16B, ACOT12, MST1, TRAF1, PGM5, SERPIND1, SERPINA7, GCKR, MTND4P20, BHMT2, CFHR4, ITIH2, C3, HPX, PROC, APOC3, CYP8B1, PAH, FMO3,
CFH, IL27, SOD2, APOC4, SDS, SAA4, AGT, FGG, PLG, NINJ1, C3P1, RHOQ, C9, DHX58, UGT2B10, PRODH2, GBP7, VTN, INHBC, FLVCR2, F12, IL1RN, MAOB, HRG, FGA
